Organism: Schizosaccharomyces pombe
Source: Gene Ontology annotations
Aspect: cellular component
Evidence codes: EXP inferred from experiment; HDA high-throughput direct assay; IBA biological aspect of ancestor; IC inferred by curator; IDA direct assay; IEA electronic annotation; IGI genetic interaction; IMP mutant phenotype; ISO sequence orthology; ISS sequence or structural similarity; NAS non-traceable author statement; TAS traceable author statement

Genes annotated directly (94):
- erg32 (C-5 sterol desaturase Erg32): is active in, IBA | located in, EXP PMID:16823372; IEA
- pmr1 (P-type calcium transport ATPase Pmr1): is active in, IDA PMID:15470240 | located in, IEA
- dnf2 (phospholipid-transporting ATPase): located in, EXP PMID:16823372; IEA
- dsc3 (protein dsc3): located in, EXP PMID:16823372; IEA
- cwh43 (glycosylceramide biosynthesis protein): is active in, IMP PMID:30072439 | located in, IEA
- SPOM_SPAC227.19C (uncharacterized protein): located in, NAS PMID:26474840
- dga1 (diacylglycerol O-acyltransferase Dga1): is active in, IBA | located in, EXP PMID:12963726; EXP PMID:16823372; IEA
- gpi3 (pig-A family phosphatidylinositol N-acetylglucosaminyltransferase subunit Gpi3): located in, NAS PMID:26474840
- erg9 (squalene synthase Erg9): is active in, IDA PMID:17016471; IBA | located in, EXP PMID:16823372; IEA
- pis1 (CDP-diacylglycerol--inositol 3-phosphatidyltransferase): is active in, IC | located in, ISS; IEA
- dfg10 (steroid dehydrogenase): is active in, NAS | located in, IEA
- SPOM_SPAC23H3.11C (glucosidase): is active in, IBA | located in, EXP PMID:16823372; IEA
- yea4 (NST UDP-N-acetylglucosamine transporter): is active in, EXP PMID:27587357; IBA | located in, IEA
- pps1 (CDP-diacylglycerol-serine O-phosphatidyltransferase Pps1): is active in, IDA PMID:17905925 | located in, IEA
- lac1 (sphingosine N-acyltransferase Lac1): is active in, NAS | located in, IEA
- emc6 (protein Emc6): is active in, IDA PMID:40124504 | located in, IEA
- ost5 (oligosaccharyltransferase complex zeta subunit Ost5): located in, NAS PMID:10234787; IEA
- its8 (pig-N family GPI synthesis protein): is active in, IDA PMID:11297516; IBA | located in, IEA
- gpi17 (putative pig-S family phosphatidylinositol-glycan biosynthesis protein): located in, NAS PMID:15003443; IEA
- wbp1 (dolichyl-diphosphooligosaccharide--protein glycotransferase subunit Wbp1): located in, NAS PMID:10234787; IEA
- anp1 (mannan polymerase I complex subunit Anp1): located in, EXP PMID:16823372; IEA
- gaa1 (GPI-anchor transamidase complex subunit Gaa1): located in, NAS PMID:15003443; IEA
- mde10 (ADAM family peptidase Mde10): is active in, IDA (existence overlaps meiotic cell cycle phase) PMID:14871934
- erg28 (Erg28 protein): is active in, ISS PMID:11160377 | located in, IEA
- ice2 (family protein ICE2): is active in, IC; IBA
- elo2 (fatty acid elongase Elo2): is active in, EXP PMID:30975915; IBA | located in, ISS; IEA
- zip2 (zinc transporter): is active in, IDA PMID:18637840 | located in, IEA
- bsd1 (heavy metal ion homeostasis protein): is active in, EXP PMID:39601909
- mug84 (pig-P phosphatidylinositol N-acetylglucosaminyltransferase subunit): located in, NAS PMID:26474840; IEA
- gpi2 (pig-C family GPI synthesis protein): located in, NAS PMID:26474840; IEA
- gpi15 (pig-H family GPI synthesis protein): located in, NAS PMID:26474840; IEA
- spo14 (GDP/GTP exchange factor Spo14): is active in, IDA PMID:12631727; IBA | located in, IEA
- ogm2 (protein O-mannosyltransferase Ogm2): is active in, IDA PMID:15809069 | located in, IEA
- pho843 (inorganic phosphate transporter): located in, EXP PMID:16823372; IEA
- gpi1 (phosphatidylinositol N-acetylglucosaminyltransferase): located in, NAS PMID:26474840
- sdg1 (acetylase Sdg1): is active in, NAS
- hmg1 (3-hydroxy-3-methylglutaryl-CoA reductase Hmg1): is active in, IBA | located in, EXP PMID:19486165; IEA
- ost2 (oligosaccharyltransferase epsilon subunit Ost2): located in, NAS PMID:10234787; IEA
- gpi16 (pig-T family GPI synthesis protein): located in, NAS PMID:15003443; IEA
- emc3 (protein Emc3): is active in, IDA PMID:40124504
- ogm1 (ER membrane protein O-mannosyltransferase Ogm1): is active in, IDA PMID:15809069 | located in, IEA
- msy1 (MS ion channel protein 1): located in, EXP PMID:22910366; IEA
- psd2 (phosphatidylserine decarboxylase Psd2): located in, IDA PMID:34818062; IEA
- scs2 (VAP family protein): is active in, IBA | located in, EXP PMID:23041194; IEA
- pof14 (F-box protein Pof14): is active in, IDA PMID:17016471
- erv29 (cargo receptor protein): is active in, IC | located in, ISS; IEA
- meu34 (ubiquitin-protein ligase E3 Meu34): is active in, ISS
- yop1 (ER membrane protein DP1/Yop1): located in, EXP PMID:20434336; IEA
- ost3 (oligosaccharyltransferase gamma subunit Ost3): located in, NAS PMID:10234787; IEA
- SPOM_SPAC9E9.04 (bcap family protein): is active in, ISO; IBA
- snd2 (ENV10 family protein): is active in, ISO; IBA | located in, IEA
- SPOM_SPBC13G1.05 (folding protein): is active in, IBA | located in, EXP PMID:16823372; IEA
- ivn1 (aminophospholipid translocase regulatory protein Ivn1): located in, EXP PMID:16823372; IEA
- SPOM_SPBP4H10.07 (ubiquitin-protein ligase E3): is active in, ISS
- stt3 (oligosaccharyltransferase subunit Stt3): located in, NAS PMID:10234787; ISS; IEA
- erg11 (sterol 14-demethylase): is active in, ISS
- plh1 (phospholipid--diacylglycerol acyltransferase Plh1): located in, EXP PMID:12963726; EXP PMID:16823372; IEA
- ogm4 (ER membrane O-mannosyltransferase Ogm4): is active in, IDA PMID:15809069 | located in, IEA
- elo1 (fatty acid elongase Elo1): is active in, EXP PMID:30975915; IBA | located in, ISS; IEA
- gpc1 (transporter): located in, EXP PMID:16823372; IEA
- ghs2 (glucosidase): is active in, IBA | located in, EXP PMID:16823372; IEA
- mnn9 (mannan polymerase complex subunit Mnn9): located in, EXP PMID:16823372; IEA
- tvp23 (putative transport protein Tvp23): located in, EXP PMID:16823372; IEA
- snd301 (pho88 family protein): located in, EXP PMID:16823372; IEA
- cta4 (P-type calcium transport ATPase Cta4): is active in, IDA PMID:22132152; IBA | located in, EXP PMID:12058018; EXP PMID:16394583; IEA
- ptp4 (phosphatidate cytidylyltransferase Ptp4): is active in, IBA | located in, EXP PMID:16823372; EXP PMID:26990381; IEA
- sei1 (seipin): is active in, IBA | located in, EXP PMID:16823372; IEA
- bos1 (SNARE protein Bos1): is active in, ISO; IBA | located in, IEA
- ost1 (dolichyl-diphosphooligosaccharide--protein glycosyltransferase Ost1): located in, NAS PMID:10234787; IEA
- bqt3 (bouquet formation protein Bqt3): located in, EXP PMID:16823372; EXP PMID:19948484; IEA
- css1 (inositol phosphosphingolipid phospholipase C Css1): located in, EXP PMID:11514435; IEA
- ost4 (oligosaccharyltransferase subunit Ost4): located in, NAS PMID:10234787; IEA
- gpi8 (GPI-anchor transamidase): located in, NAS PMID:15003443; IEA
- emc5 (protein Emc5): is active in, IDA PMID:40124504 | located in, ISS; IEA
- sar1 (Arf family GTPase SAR1): is active in, TAS PMID:1396601 | located in, IEA
- SPOM_SPAC4F10.16C (P-type ATPase): located in, EXP PMID:16823372; IEA
- ero12 (ER protein folding oxidoreductin Ero1b): is active in, IDA PMID:15449306; IBA | located in, IEA
- hut1 (UDP-galactose transporter HUT1): is active in, EXP PMID:27587357; IBA | located in, IEA
- scs22 (VAMP/synaptobrevin-associated protein family protein): is active in, IBA | located in, EXP PMID:23041194; IEA
- oca3 (TPR repeat-containing protein Oca3): is active in, IDA PMID:40124504
- cta5 (Ca(2+)/Mn(2+)-transporting P-type ATPase P5 type Cta5): located in, EXP PMID:16823372; IEA
- ero11 (ER oxidoreductin Ero1a): is active in, IDA PMID:15449306; IBA | located in, IEA
- alg8 (dolichyl glucosyltransferase Alg8): is active in, ISS; IBA | located in, IEA
- cho1 (phosphatidyl-N-dimethylethanolamine N-methyltransferase): located in, EXP PMID:16823372; IEA
- msy2 (MS ion channel protein 2): located in, EXP PMID:22910366; IEA
- zhf1 (ER zinc importer, CDF family, Zhf1): is active in, IMP PMID:11886869; IDA PMID:18637840 | located in, IEA
- wdr44 (WD repeat-containing protein): is active in, HDA PMID:16823372
- swp1 (oligosaccharyltransferase delta subunit Swp1): located in, NAS PMID:10234787; IEA
- alg11 (GDP-Man:Man3GlcNAc2-PP-Dol alpha-1,2-mannosyltransferase Alg11): is active in, IGI with SGD:S000004993 PMID:11015724; IBA | located in, IEA
- gab1 (Pig-U family GPI transamidase subunit): located in, NAS PMID:15003443; IEA
- cho2 (phosphatidylethanolamine N-methyltransferase Cho2): is active in, HDA PMID:16823372; IBA | located in, IEA
- ema19 (protein ema19): located in, EXP PMID:16823372; IEA
- alg5 (dolichyl-phosphate beta-glucosyltransferase Alg5): is active in, EXP PMID:27587357; IBA | located in, EXP PMID:16823372; IEA
- lag1 (sphingosine N-acyltransferase Lag1): is active in, NAS | located in, IEA

Genes annotated directly: located in, ISS; IEA (28):
SPOM_SPAC2F3.18C, sec11, och1, erv2, pbr1, atg2, svf1, wtf19, wtf23, uso1, erg7, rer2, sre1, alg3, lcb4, srp72, emc1, erm1, atg9, alg14, alg10, tam14, wtf13, alg2, gpt2,
wtf4, alg1, spc1

Genes annotated directly: located in, IEA (137):
apq12, avt3, bet1, brr6, cis4, csi2, ctl1, dfg502, dpm2, drp1, dsc1, dsc4, emc10, emc4, emc7, emp24, erd1, erf4, erg2, erg26, erj5, erp2, erp5, erv25, frp2,
ftm4, gdt1, get1, ggt1, gmh5, gmh6, hrd1, hrd3, hva22, ifa38, imt3, ins1, isp4, knh3, ksh1, lnp1, man1, mdm12, mfs2, mlg1, mmm1, mug117, mug122, mug150, mug157,
mug16, mug162, mug86, mug89, mug95, nem1, nem2, nic1, npl4, nur1, nvj2, omh2, omh3, pat10, pbn1, pdr1, pdt1, pex19, pgt1, plt1, pvg2, pvg3, rtn1, say1, sbh1,
sct1, sec13, sec2302, sec231, sec24, sec31, sec61, sec63, sec66, sey1, spc2, spc3, SPOM_SPAC1782.12C, SPOM_SPAC23G3.05C, SPOM_SPAC3A12.06C, SPOM_SPAC56E4.07, SPOM_SPAC57A10.08C, SPOM_SPAC630.12, SPOM_SPAC7D4.12C, SPOM_SPAC8F11.08C, SPOM_SPAC9.08C, SPOM_SPBC119.16C, SPOM_SPBC16G5.06, SPOM_SPBC16H5.14C, SPOM_SPBC1709.03,
SPOM_SPBC18A7.02C, SPOM_SPBC19C7.11, SPOM_SPBC1E8.02, SPOM_SPBC3B8.06, SPOM_SPBC409.18, SPOM_SPBC660.17C, SPOM_SPBC887.12, SPOM_SPBP19A11.02C, SPOM_SPBPB8B6.02C, SPOM_SPBPJ4664.05, SPOM_SPCC1795.12C, SPOM_SPCC1919.04, SPOM_SPCC320.05, SPOM_SPCC338.18, SPOM_SPCC569.06, SPOM_SPCC594.02C, SPOM_SPCC594.04C, SPOM_SPCC61.04C, SPOM_SPCC63.13, SPOM_SPCC777.12C, srp102, sss1, sst1, tcb2, tcb3,
thi9, tlc4, tts1, vac7, vcx1, vps66, vrg4, wtf14, xdj1, yos9, ypf1, yps1

Genes annotated directly: is active in, ISO | located in, IEA (16):
pdi5, tsc13, pga3, erd2, snd302, gwt1, pga2, ubc6, pdi4, nte1, sac11, sec16, gpi12, sec39, ire1, vph2

Genes annotated directly: is active in, ISO (5):
mam4, sac12, fmo1, ucp7, ned1

Genes annotated directly: is active in, IBA | located in, IEA (45):
- gpi13 (pig-O family ethanolamine phosphate transferase)
- cnx1 (calnexin Cnx1)
- shr3 (chaperone protein Shr3)
- alg12 (dolichyl-P-Man:Man(7)GlcNAc(2)-PP-dolichyl-alpha-1,6-mannosyltransferase)
- gls1 (glucosidase I Gls1)
- are1 (acyl-coA-sterol acyltransferase Are1)
- bbl1 (phosphatidate cytidylyltransferase)
- cor1 (cornichon family protein)
- alg9 (mannosyltransferase complex subunit Alg9)
- der1 (Der1 family protein)
- sec22 (SNARE protein Sec22)
- sec59 (dolichol kinase Sec59)
- bxi1 (BAX inhibitor family protein Bxi1)
- gpi18 (dolichyl-phosphate-mannose--glycolipid alpha-mannosyltransferase PIGV)
- big1 (family protein BIG1)
- sec62 (translocation subcomplex subunit Sec62)
- erg24 (C-14 sterol reductase Erg24)
- SPOM_SPBC2G5.01 (Ca(2+) binding protein)
- doa10 (ubiquitin ligase Doa10)
- erg31 (C-5 sterol desaturase Erg31)
- SPOM_SPAC1687.17C (Der1 family protein)
- SPOM_SPBP4H10.19C (calreticulin/calnexin-like protein)
- gpi7 (GPI anchor biosynthesis protein Gpi7)
- smp3 (alpha-1,2-mannosyltransferase)
- gpi10 (pig-B family GPI synthesis protein)
- rot1 (chaperone Rot1)
- erg4 (C-24(28) sterol reductase Erg4)
- pkr1 (V-ATPase assembly factor Pkr1)
- dpm3 (dolichol-phosphate mannosyltransferase subunit 3)
- eos1 (N-glycosylation protein)
- SPOM_SPBC17A3.05C (J domain-containing protein)
- pdf1 (palmitoyl protein thioesterase/ dolichol pyrophosphate phosphatase fusion protein Pdf1)
- sur2 (sphingosine hydroxylase/sphingolipid delta-4 desaturase Sur2)
- ste24 (zinc metalloprotease Ste24)
- gyp10 (GTPase-activating protein Gyp10)
- erv41 (COPII-coated vesicle-associated protein Erv41)
- cyb502 (cytochrome b5)
- erv46 (COPII-coated vesicle-associated protein Erv46)
- oca8 (cytochrome b5)
- vma21 (vacuolar H+-ATPase assembly protein Vma21)
- zip3 (ZIP zinc transporter 1)
- sgp1 (sphingosine-1-phosphate phosphatase)
- pga1 (GPI-mannosyltransferase II complex subunit Pga1)
- tht1 (nuclear membrane protein Tht1)
- nus1 (ditrans,polycis-decaprenylcistransferase)

Genes annotated directly: is active in, IBA | located in, IEA; ISS (5):
fit1, rce1, scp1, hrf1, SPOM_SPCC1450.15

Genes annotated directly: is active in, IC | located in, IEA (10):
- btn1 (battenin CLN3 family protein)
- scs7 (sphingolipid alpha-hydroxylase)
- tsc3 (serine palmitoyl transferase A subunit)
- ale1 (MBOAT family O-acyltransferase)
- bst1 (GPI inositol deacylase)
- arv1 (Arv1-like family protein Arv1)
- slc1 (1-acylglycerol-3-phosphate O-acyltransferase Slc1)
- mpo1 (fatty acid alpha-oxygenase Mpo1)
- orm1 (ORMDL family protein)
- gpi14 (pig-M family mannosyltransferase)

Genes annotated directly: is active in, ISS | located in, IEA (6):
ccr1, erg1, sec20, swf1, ufe1, use1

Genes annotated directly: is active in, IBA | located in, ISS; IEA (7):
- erg25 (C-4 methylsterol oxidase)
- srp101 (signal recognition particle receptor alpha subunit Srp101)
- alg6 (glucosyltransferase Alg6)
- phs1 (phosphoprotein phosphatase Phs1)
- are2 (acyl-coA-sterol acyltransferase Are2)
- rft1 (Man5GlcNac2-PP-Dol translocation protein Rft1)
- yos1 (transport protein Yos1)

Genes annotated directly: is active in, IBA (11):
emp46, hrd302, svp26, ltc1, SPOM_SPBC21B10.09, vti1, erv14, SPOM_SPCC126.08C, dpm1, erg27, ole1

Genes annotated directly: is active in, IC (4):
dap1, ept1, izh3, mns1

Genes annotated directly: is active in, ISO | located in, ISS; IEA (5):
- erf2 (palmitoyltransferase Erf2)
- gup1 (MBOAT family O-acyltransferase)
- SPOM_SPBC3E7.09 (Sad1-UNC-like protein)
- vms1 (protein Vms1)
- ypt1 (GTPase Ypt1)

Complexes and other annotated entities (3):
- Glycosylphosphatidylinositol-N-acetylglucosaminyltransferase complex: located in, NAS PMID:26474840
- GPI-anchor transamidase complex: located in, NAS PMID:15003443
- Oligosaccharyltransferase complex: located in, NAS PMID:10234787

Further genes annotated to more specific terms (14):
alg13 cdc48 cue1 get2 mga2 nhe1 pom34 sec6102 sec67 SPOM_SPAC11D3.09 SPOM_SPBC8E4.03 tcb1 ted1 ufd1

GO term: endoplasmic reticulum membrane
The lipid bilayer surrounding the endoplasmic reticulum.
Identifier: GO:0005789
Synonyms: ER membrane
Parent terms: is a organelle membrane; part of nuclear outer membrane-endoplasmic reticulum membrane network; part of endoplasmic reticulum subcompartment
Child terms with annotated genes: glycosylphosphatidylinositol-N-acetylglucosaminyltransferase (GPI-GnT) complex (6); ER ubiquitin ligase complex (7); signal peptidase complex (4); oligosaccharyltransferase complex (8); rough endoplasmic reticulum membrane (10); VCP-NPL4-UFD1 AAA ATPase complex (3); GPI-anchor transamidase complex (5); UDP-N-acetylglucosamine transferase complex (3); EMC complex (8); lumenal side of endoplasmic reticulum membrane (13); cytoplasmic side of endoplasmic reticulum membrane (17); endoplasmic reticulum tubular network membrane (7); PAT complex (2); perinuclear endoplasmic reticulum membrane (7)
